Organism: Mus musculus
Source: Alliance of Genome Resources disease annotations
Evidence codes: IEA electronic annotation

Associated genes (1):
- Nme8 (NME/NM23 family member 8): implicated via orthology, IEA based on NME8 (Hsa)

Disease: primary ciliary dyskinesia 6
A primary ciliary dyskinesia that is characterized by partial outer dynein arm defect and has material basis in mutation in the TXNDC3 gene on the chromosome 7p14.1.
Identifier: DOID:0110606
Synonyms: CILD6
Parent terms: is a primary ciliary dyskinesia
